Compounds and their targets, Probes & Drugs
Organism: Homo sapiens
Each line gives the genes, then the name.

MALT1 (covalent; biochemical pActivity 5.04) -> PD138642
MALT1 (covalent; biochemical pActivity 5.11; cellular pActivity 5.11) -> PD138638
MALT1 (covalent; biochemical pActivity 5.15) -> PD224697
MALT1 (covalent; biochemical pActivity 5.26) -> PD224695
MALT1 (covalent; biochemical pActivity 5.27; cellular pActivity 5.27) -> PD138633
MALT1 (covalent; biochemical pActivity 5.34) -> PD224700
MALT1 (covalent; biochemical pActivity 5.39; cellular pActivity 5.39) -> PD138649
MALT1 (covalent; biochemical pActivity 5.42) -> PD224699
MALT1 (covalent; biochemical pActivity 5.49) -> PD224696
MALT1 (covalent; biochemical pActivity 5.51; cellular pActivity 5.51) -> PD138648
MALT1 (covalent; biochemical pActivity 5.52; cellular pActivity 5.52) -> PD138632
MALT1 (covalent; biochemical pActivity 5.64) -> PD138652
MALT1 (covalent; biochemical pActivity 5.6; cellular pActivity 5.6) -> PD138654
MALT1 (covalent; biochemical pActivity 5.8) -> PD138641
MALT1 (covalent; biochemical pActivity 5.82) -> PD138643
MALT1 (covalent; biochemical pActivity 5.82; cellular pActivity 5.82) -> PD138634
MALT1 (covalent; biochemical pActivity 5.8; cellular pActivity 5.8) -> PD138656
MALT1 (covalent; biochemical pActivity 5.93) -> PD170453
MALT1 (covalent; biochemical pActivity 6.09) -> PD170413
MALT1 (covalent; biochemical pActivity 6.22) -> PD138653
MALT1 (covalent; biochemical pActivity 6.4) -> PD138640
MALT1 (covalent; biochemical pActivity 6.8) -> PD170462
MALT1 (covalent; biochemical pActivity 6.85) -> Z-VRPR-FMK
MALT1 (covalent; biochemical pActivity 6.88) -> PD170431
MALT1 (covalent; biochemical pActivity 6.93) -> PD170470
MALT1 (covalent; biochemical pActivity 6.98) -> PD170423
MALT1 (covalent; biochemical pActivity 7.03) -> PD170441
MALT1 (covalent; biochemical pActivity 7.05) -> PD170419
MALT1 (covalent; biochemical pActivity 7.1) -> PD170468
MALT1 (covalent; biochemical pActivity 7.12) -> PD170445
MALT1 (covalent; biochemical pActivity 7.16) -> PD170474
MALT1 (covalent; biochemical pActivity 7.17) -> PD170427
MALT1 (covalent; biochemical pActivity 7.19) -> PD170455
MALT1 (covalent; biochemical pActivity 7.19) -> PD170464
MALT1 (covalent; biochemical pActivity 7.21) -> PD170439
MALT1 (covalent; biochemical pActivity 7.22) -> PD170429
MALT1 (covalent; biochemical pActivity 7.28) -> PD170437
MALT1 (covalent; biochemical pActivity 7.28) -> PD170459
MALT1 (covalent; biochemical pActivity 7.3) -> PD170433
MALT1 (covalent; biochemical pActivity 7.3) -> PD170466
